Organism: Danio rerio
Source: Gene Ontology annotations
Aspect: cellular component
Evidence codes: IBA biological aspect of ancestor

Genes annotated directly: is active in, IBA (19):
syt13 syt3 syt11b unc13d syt11a sytl1 syt2b syt6a si:ch211-266g18.6 syt10 sytl2a sytl5 sytl2b syt1a syt5b syt9a syt2a syt17 sytl3

Further genes annotated to more specific terms (73):
ap2m1a, ap2m1b, atp6ap2, atp6v0a1b, atp6v0ca, atp6v1g1, bin1a, bin1b, borcs5, cdk16, clcn3, cops4, cops5, dclk2a, dnm1l, dtnbp1a, lamp5, mctp1a, mctp2a, ngfa, ngfb, ntf3, ntf4, otofa, otofb,
phaf1, picalmb, ptprda, rab3b, rab3c, rab3da, rab3db, rogdi, rph3ab, scamp5a, scamp5b, septin5b, si:ch1073-513e17.1, slc17a5, slc17a6a, slc17a6b, slc17a7b, slc17a8, slc18a2, slc18b1, slc30a2, slc6a17, snapin, stx1a, sv2a,
sv2bb, sv2ca, svopa, syn1, syn2a, syn2b, syn3, syngr1b, syngr2b, synpra, synprb, sypa, sypb, sypl1, sypl2a, sypl2b, syt5a, syt7a, syt7b, syt8, tmem163a, tmem163b, zgc:63587

GO term: exocytic vesicle
A transport vesicle that mediates transport from an intracellular compartment to the plasma membrane, and fuses with the plasma membrane to release various cargo molecules, such as proteins or hormones, by exocytosis.
Identifier: GO:0070382
Synonyms: exocytic constitutive secretory pathway transport vesicle; exocytotic vesicle
Parent terms: is a transport vesicle; is a secretory vesicle
Child terms with annotated genes: synaptic vesicle (78); exocytic vesicle membrane (51)
